# NatA complex

Organism: Aspergillus nidulans FGSC A4
Source: Gene Ontology annotations
Aspect: cellular component
Evidence codes: IBA biological aspect of ancestor; IEA electronic annotation

A conserved complex that catalyzes the transfer of an acetyl group to an N-terminal Ser, Ala, Gly, or Thr residue of a protein acceptor molecule. In Saccharomyces the complex includes Nat1p and Ard1p, and may contain additional proteins.

Genes annotated directly (2):
- ANIA_01328 (peptide alpha-N-acetyltransferase complex A subunit ARD1): part of, IBA; IEA
- ANIA_03628 (peptide alpha-N-acetyltransferase complex A subunit NAT1): part of, IBA; IEA

Identifier: GO:0031415
Synonyms: N-terminal acetyltransferase A complex
Parent terms: is a N-terminal protein acetyltransferase complex
